Organism: Arabidopsis thaliana
Source: Gene Ontology annotations
Aspect: biological process
Evidence codes: IMP mutant phenotype

Genes annotated directly (1):
- PMH1 (putative mitochondrial RNA helicase 1): acts upstream of or within, IMP PMID:27456972

GO term: viral RNA genome replication
The replication of a viral RNA genome.
Identifier: GO:0039694
Parent terms: is a viral genome replication; is a RNA biosynthetic process
